GO term: isoleucyl-tRNA aminoacylation
Species: Danio rerio
Database: Gene Ontology annotations
Description: The process of coupling isoleucine to isoleucyl-tRNA, catalyzed by isoleucyl-tRNA synthetase. The isoleucyl-tRNA synthetase is a class-I synthetase. The activated amino acid is transferred to the 2'-OH group of a isoleucine-accetping tRNA. The 2'-O-aminoacyl-tRNA will ultimately migrate to the 3' position via transesterification.
Identifier: GO:0006428
Parent terms: is a tRNA aminoacylation for protein translation
Aspect: biological process
Evidence codes: IBA biological aspect of ancestor; IEA electronic annotation

Genes annotated directly (2):
- iars2 (isoleucyl-tRNA synthetase 2, mitochondrial): involved in, IEA
- iars1 (isoleucyl-tRNA synthetase 1): involved in, IEA; IBA
